# Endothelial Cell Retina Mouse

Organism: Mus musculus
Source: Enrichr library CellMarker 2024
Set type: marker genes of a cell type
Resource: http://bio-bigdata.hrbmu.edu.cn/CellMarker/

Genes (21):
- Pdgfra (platelet derived growth factor receptor, alpha polypeptide)
- Kdr (kinase insert domain protein receptor)
- Mlana (melan-A)
- Cdh5 (cadherin 5)
- Flt1 (FMS-like tyrosine kinase 1)
- Tagln (transgelin)
- Cldn5 (claudin 5)
- Pdgfrb (platelet derived growth factor receptor, beta polypeptide)
- Rpe65 (retinal pigment epithelium 65)
- Myh11 (myosin, heavy polypeptide 11, smooth muscle)
- Col1a1 (collagen, type I, alpha 1)
- Tie1 (tyrosine kinase with immunoglobulin-like and EGF-like domains 1)
- Vwf (Von Willebrand factor)
- Mag (myelin-associated glycoprotein)
- Pecam1 (platelet/endothelial cell adhesion molecule 1)
- Cspg4 (chondroitin sulfate proteoglycan 4)
- Rlbp1 (retinaldehyde binding protein 1)
- Mpz (myelin protein zero)
- Ptprc (protein tyrosine phosphatase receptor type C)
- Mbl2 (mannose-binding lectin (protein C) 2)
- Pmel (premelanosome protein)
